Organism: Homo sapiens
Source: Enrichr library Reactome Pathways 2024
Set type: genes taking part in a curated pathway
Resource: https://reactome.org/download-data

Genes (10):
ST6GALNAC3 ST6GAL1 ST6GALNAC2 3A ST6GALNAC4 ST3GAL2 ST3GAL4 ST3GAL3 ST3GAL1 GALNT1

Gene list: Maturation Of Protein 3A 9694719
